Phenotype: Short distal phalanx of finger
Species: Homo sapiens
Database: Human Phenotype Ontology gene annotations
Description: Short distance from the end of the finger to the most distal interphalangeal crease or the distal interphalangeal joint flexion point. That is, hypoplasia of one or more of the distal phalanx of finger.
Identifier: HP:0009882
Synonyms: Brachytelophalangy; Distal phalangeal hypoplasia; Hypoplasia of the distal phalanges; Hypoplasia of the distal phalanges of the hand; Hypoplastic distal phalanges; Hypoplastic terminal phalanges
Parent terms: is a Short finger; is a Short phalanx of finger; is a Aplasia/Hypoplasia of the distal phalanges of the hand
Child terms with annotated genes: Short distal phalanx of the 3rd finger (3); Short distal phalanx of the 5th finger (7); Shortening of all distal phalanges of the fingers (16); Short distal phalanx of the 4th finger (2); Short distal phalanx of the 2nd finger (3); Short distal phalanx of the thumb (8)

Genes with this phenotype in their diseases (100):
- ABCC9 (ATP binding cassette subfamily C member 9): Cantú syndrome (ORPHA:1517, frequent)
- ACP5 (acid phosphatase 5, tartrate resistant): Spondyloenchondrodysplasia (ORPHA:1855, occasional)
- ACTL6B (actin like 6B): intellectual developmental disorder with severe speech and ambulation defects (OMIM:618470, 4/9)
- ARHGAP31 (Rho GTPase activating protein 31): Adams-Oliver syndrome (ORPHA:974, frequent)
- ARID1A (AT-rich interaction domain 1A): intellectual disability, autosomal dominant 14 (OMIM:614607, 1/1)
- ARID2 (AT-rich interaction domain 2): Coffin-Siris syndrome 6 (OMIM:617808, 2/2)
- ARSL (arylsulfatase L): Brachytelephalangic chondrodysplasia punctata (ORPHA:79345, very frequent); X-linked chondrodysplasia punctata 1 (OMIM:302950)
- ASCC3 (activating signal cointegrator 1 complex subunit 3): intellectual developmental disorder, autosomal recessive 81 (OMIM:620700, 1/11)
- ATP6V1B2 (ATPase H+ transporting V1 subunit B2): DOORS syndrome (ORPHA:79500, frequent)
- BCR (BCR activator of RhoGEF and GTPase): Distal 22q11.2 microdeletion syndrome (ORPHA:261330, occasional)
- CBFB (core-binding factor subunit beta): cleidocranial dysplasia 2 (OMIM:620099, 3/3)
- CCDC22 (CCC complex scaffolding subunit CCDC22): Ritscher-Schinzel syndrome 2 (OMIM:300963)
- CHST11 (carbohydrate sulfotransferase 11): osteochondrodysplasia, brachydactyly, and overlapping malformed digits (OMIM:618167, 2/3)
- CHST3 (carbohydrate sulfotransferase 3): spondyloepiphyseal dysplasia with congenital joint dislocations (OMIM:143095)
- CLCN7 (Cl-/H+ antiporter 7): Albers-Schönberg osteopetrosis (ORPHA:53, very frequent)
- COG4 (component of oligomeric golgi complex 4): microcephalic osteodysplastic dysplasia, Saul-Wilson type (OMIM:618150, 12/14)
- COL10A1 (collagen type X alpha 1 chain): Schmid metaphyseal chondrodysplasia (OMIM:156500)
- COL2A1 (collagen type II alpha 1 chain): spondyloperipheral dysplasia (OMIM:271700); Spondylometaphyseal dysplasia, 'corner fracture' type (ORPHA:93315, very rare); Platyspondylic dysplasia, Torrance type (ORPHA:85166, very frequent)
- COMP (cartilage oligomeric matrix protein): pseudoachondroplasia (OMIM:177170)
- CRIPT (CXXC repeat containing interactor of PDZ3 domain): Rothmund-Thomson syndrome type 3 (OMIM:615789, 12/12)
- CRKL (CRK like proto-oncogene, adaptor protein): Distal 22q11.2 microdeletion syndrome (ORPHA:261330, occasional)
- CWC27 (CWC27 spliceosome associated cyclophilin): metaphyseal chondrodysplasia-retinitis pigmentosa syndrome (OMIM:250410)
- DLL4 (delta like canonical Notch ligand 4): Adams-Oliver syndrome (ORPHA:974, frequent)
- DOCK6 (dedicator of cytokinesis 6): Adams-Oliver syndrome (ORPHA:974, frequent)
- DVL1 (dishevelled segment polarity protein 1): autosomal dominant Robinow syndrome 2 (OMIM:616331)
- DYNC2LI1 (dynein cytoplasmic 2 light intermediate chain 1): Ellis-Van Creveld syndrome (ORPHA:289, very frequent)
- EDA (ectodysplasin A): X-linked hypohidrotic ectodermal dysplasia (ORPHA:181, occasional)
- EDA2R (ectodysplasin A2 receptor): X-linked hypohidrotic ectodermal dysplasia (ORPHA:181, occasional)
- EOGT (EGF domain specific O-linked N-acetylglucosamine transferase): Adams-Oliver syndrome (ORPHA:974, frequent)
- ERI1 (exoribonuclease 1): Hoxha-Aliu syndrome (OMIM:620662, 1/1)
- EVC (EvC ciliary complex subunit 1): Ellis-Van Creveld syndrome (ORPHA:289, very frequent)
- EVC2 (EvC ciliary complex subunit 2): Ellis-Van Creveld syndrome (ORPHA:289, very frequent)
- FIG4 (FIG4 phosphoinositide 5-phosphatase): Yunis-Varon syndrome (OMIM:216340, 1/1)
- FLNA (filamin A): Otopalatodigital syndrome type 1 (ORPHA:90650, frequent); Melnick-Needles syndrome (ORPHA:2484, frequent); Frontometaphyseal dysplasia (ORPHA:1826, frequent); 2 more
- FLNB (filamin B): Larsen syndrome (ORPHA:503, very frequent)
- FN1 (fibronectin 1): Spondylometaphyseal dysplasia, 'corner fracture' type (ORPHA:93315, very rare)
- FTSJ1 (FtsJ RNA 2'-O-methyltransferase 1): intellectual developmental disorder, X-linked 9 (OMIM:309549, 1/3)
- GDF5 (growth differentiation factor 5): brachydactyly type A1C (OMIM:615072)
- GGCX (gamma-glutamyl carboxylase): vitamin K-dependent clotting factors, combined deficiency of, type 1 (OMIM:277450)
- GJA5 (gap junction protein alpha 5): chromosome 1q21.1 deletion syndrome (OMIM:612474, 1/21)
- GJA8 (gap junction protein alpha 8): chromosome 1q21.1 deletion syndrome (OMIM:612474, 1/21)
- GLI1 (GLI family zinc finger 1): Ellis-Van Creveld syndrome (ORPHA:289, very frequent)
- GNPNAT1 (glucosamine-phosphate N-acetyltransferase 1): rhizomelic dysplasia, Ain-Naz type (OMIM:619598, 1/1)
- GPC3 (glypican 3): Simpson-Golabi-Behmel syndrome type 1 (OMIM:312870)
- GPC4 (glypican 4): Keipert syndrome (ORPHA:2662, very frequent)
- HOXA13 (homeobox A13): hand-foot-genital syndrome (OMIM:140000, 1/1); Hand-foot-genital syndrome (ORPHA:2438, very frequent)
- HOXD13 (homeobox D13): Brachydactyly type E (ORPHA:93387, frequent); Syndactyly type 5 (ORPHA:93406, very frequent); syndactyly type 5 (OMIM:186300, 12/13)
- IFT122 (intraflagellar transport 122): Cranioectodermal dysplasia (ORPHA:1515, very frequent); cranioectodermal dysplasia 1 (OMIM:218330)
- IFT43 (intraflagellar transport 43): Cranioectodermal dysplasia (ORPHA:1515, very frequent)
- IFT52 (intraflagellar transport 52): Cranioectodermal dysplasia (ORPHA:1515, very frequent); short-rib thoracic dysplasia 16 with or without polydactyly (OMIM:617102, 1/1)
- IFT57 (intraflagellar transport 57): orofaciodigital syndrome 18 (OMIM:617927)
- IHH (Indian hedgehog signaling molecule): acrocapitofemoral dysplasia (OMIM:607778); brachydactyly type A1 (OMIM:112500)
- JAG1 (jagged canonical Notch ligand 1): Alagille syndrome due to a JAG1 point mutation (OMIM:118450)
- KCNH1 (potassium voltage-gated channel subfamily H member 1): Zimmermann-Laband syndrome 1 (OMIM:135500, 3/5); Temple-Baraitser syndrome (ORPHA:420561, occasional); Temple-Baraitser syndrome (OMIM:611816, 5/6)
- KCNJ8 (potassium inwardly rectifying channel subfamily J member 8): Cantú syndrome (ORPHA:1517, frequent)
- KCNN3 (potassium calcium-activated channel subfamily N member 3): Zimmermann-Laband syndrome 3 (OMIM:618658)
- KDM5C (lysine demethylase 5C): intellectual developmental disorder, X-linked, syndromic, Claes-Jensen type (OMIM:300534)
- LMNA (lamin A/C): mandibuloacral dysplasia with type A lipodystrophy (OMIM:248370, 1/1); Mandibuloacral dysplasia with type A lipodystrophy (ORPHA:90153, very frequent)
- MAP3K7 (mitogen-activated protein kinase kinase kinase 7): Frontometaphyseal dysplasia (ORPHA:1826, frequent)
- MAPK1 (mitogen-activated protein kinase 1): Distal 22q11.2 microdeletion syndrome (ORPHA:261330, occasional)
- MCTP2 (multiple C2 and transmembrane domain containing 2): Distal deletion 15q syndrome (ORPHA:1596, frequent)
- MED16 (mediator complex subunit 16): Guillouet-Gordon syndrome (OMIM:621220, 5/5)
- MGP (matrix Gla protein): Keutel syndrome (ORPHA:85202, very frequent); Keutel syndrome (OMIM:245150)
- MTOR (mechanistic target of rapamycin kinase): macrocephaly-intellectual disability-neurodevelopmental disorder-small thorax syndrome (OMIM:616638)
- NFIX (nuclear factor I X): Marshall-Smith syndrome (OMIM:602535)
- NOG (noggin): Stapes Ankylosis with Broad Thumbs and Toes (OMIM:184460, frequent); Brachydactyly type B2 (ORPHA:140908, very frequent); brachydactyly type B2 (OMIM:611377)
- NOTCH1 (notch receptor 1): Adams-Oliver syndrome (ORPHA:974, frequent)
- NOTCH2 (notch receptor 2): Hajdu-Cheney syndrome (ORPHA:955, very frequent)
- NXN (nucleoredoxin): Autosomal recessive Robinow syndrome (ORPHA:1507, very frequent)
- PCNT (pericentrin): microcephalic osteodysplastic primordial dwarfism type II (OMIM:210720)
- PDGFRB (platelet derived growth factor receptor beta): acroosteolysis-keloid-like lesions-premature aging syndrome (OMIM:601812, 1/4)
- PIGB (phosphatidylinositol glycan anchor biosynthesis class B): developmental and epileptic encephalopathy, 80 (OMIM:618580); acrofrontofacionasal dysostosis 1 (OMIM:201180)
- PIGF (phosphatidylinositol glycan anchor biosynthesis class F): onychodystrophy, osteodystrophy, impaired intellectual development, and seizures syndrome (OMIM:619356, 1/2)
- PIGN (phosphatidylinositol glycan anchor biosynthesis class N): Fryns syndrome (ORPHA:2059, frequent); multiple congenital anomalies-hypotonia-seizures syndrome 1 (OMIM:614080)
- PIGS (phosphatidylinositol glycan anchor biosynthesis class S): glycosylphosphatidylinositol biosynthesis defect 18 (OMIM:618143, 1/6)
- PIGV (phosphatidylinositol glycan anchor biosynthesis class V): hyperphosphatasia with impaired intellectual development syndrome 1 (OMIM:239300, 7/7)
- POC1A (POC1 centriolar protein A): short stature-onychodysplasia-facial dysmorphism-hypotrichosis syndrome (OMIM:614813)
- PRKACA (protein kinase cAMP-activated catalytic subunit alpha): Ellis-Van Creveld syndrome (ORPHA:289, very frequent)
- PRKACB (protein kinase cAMP-activated catalytic subunit beta): Ellis-Van Creveld syndrome (ORPHA:289, very frequent)
- PRMT7 (protein arginine methyltransferase 7): short stature-brachydactyly-obesity-global developmental delay syndrome (OMIM:617157, 1/1)
- PTBP1 (polypyrimidine tract binding protein 1): STAD syndrome (OMIM:621495, 3/3)
- PTHLH (parathyroid hormone like hormone): Brachydactyly type E (ORPHA:93387, frequent)
- RBPJ (recombination signal binding protein for immunoglobulin kappa J region): Adams-Oliver syndrome (ORPHA:974, frequent); Adams-Oliver syndrome 3 (OMIM:614814, 2/6)
- ROR2 (ROR family WNT receptor 2): Autosomal recessive Robinow syndrome (ORPHA:1507, very frequent); autosomal recessive Robinow syndrome (OMIM:268310, 1/2)
- RPS6KA3 (ribosomal protein S6 kinase A3): Coffin-Lowry syndrome (ORPHA:192, frequent)
- SETBP1 (SET binding protein 1): Schinzel-Giedion midface retraction syndrome (OMIM:269150); Schinzel-Giedion syndrome (ORPHA:798, frequent)
- SLC25A24 (solute carrier family 25 member 24): Progeroid syndrome, Petty type (ORPHA:2963, very frequent); Gorlin-Chaudhry-Moss syndrome (ORPHA:2095, very frequent); Fontaine progeroid syndrome (OMIM:612289, 7/9)
- SMARCA2 (SWI/SNF related BAF chromatin remodeling complex subunit ATPase 2): blepharophimosis-impaired intellectual development syndrome (OMIM:619293, 2/12)
- SMARCE1 (SWI/SNF related BAF chromatin remodeling complex subunit E1): Coffin-Siris syndrome 5 (OMIM:616938)
- SOX11 (SRY-box transcription factor 11): intellectual developmental disorder with microcephaly and with or without ocular malformations or hypogonadotropic hypogonadism (OMIM:615866, 1/2)
- STAMBP (STAM binding protein): microcephaly-capillary malformation syndrome (OMIM:614261, 19/20)
- TBC1D24 (TBC1 domain family member 24): DOORS syndrome (OMIM:220500, 30/30); DOORS syndrome (ORPHA:79500, frequent)
- TBX3 (T-box transcription factor 3): Ulnar-mammary syndrome (ORPHA:3138, occasional)
- TRPS1 (transcriptional repressor GATA binding 1): Trichorhinophalangeal syndrome type 1 (ORPHA:77258, very frequent)
- TRPV4 (transient receptor potential cation channel subfamily V member 4): Spondylometaphyseal dysplasia, Kozlowski type (ORPHA:93314, frequent); Digital Arthropathy-Brachydactyly, Familial (OMIM:606835); Familial digital arthropathy-brachydactyly (ORPHA:85169, very frequent)
- TWIST1 (twist family bHLH transcription factor 1): Sweeney-Cox syndrome (OMIM:617746, 1/2)
- WDR19 (WD repeat domain 19): Cranioectodermal dysplasia (ORPHA:1515, very frequent); cranioectodermal dysplasia 4 (OMIM:614378)
- WDR35 (WD repeat domain 35): Cranioectodermal dysplasia (ORPHA:1515, very frequent); short-rib thoracic dysplasia 7 with or without polydactyly (OMIM:614091)
- ZBTB20 (zinc finger and BTB domain containing 20): Primrose syndrome (OMIM:259050)
- ZMPSTE24 (zinc metallopeptidase STE24): Mandibuloacral dysplasia with type B lipodystrophy (ORPHA:90154, very frequent)

Further genes annotated to more specific terms (24):
GNAS IGF2 ARID1B HNRNPR SALL4 SMARCB1 BMPR1B PGAP2 PGAP3 VKORC1 PIGW PTCH1 KNSTRN VPS35L GeneID:105259599 PIGL GLI3 PIK3CD PIGY PHF6 POR PIGO BRF1 ALG6
